Micrurus nigrocinctus: curated Gene Ontology annotations
Source: UniProt-GOA
Evidence codes: EXP inferred from experiment

extracellular region (cellular component, GO:0005576)
- P80548 (Three-finger toxin Mnn I): located in, EXP PMID:8665942
- Q9PRQ4 (Nicotinic acetylcholine receptor-binding protein Mnn-4): located in, EXP PMID:8603741
- Q9PRQ2 (Nicotinic acetylcholine receptor-binding protein Mnn-1A): located in, EXP PMID:8603741
- Q9PRQ3 (Nicotinic acetylcholine receptor-binding protein Mnn-3C): located in, EXP PMID:8603741
